PMC7021771-41467 2020 14684 MOESM7 ESM.xlsx-CASZ1 ChIPseq In SMS-CTR DMSO-Nearest Ensembl CASZ1
Homo sapiens, Enrichr library Rummagene transcription factors

Study: PMC7021771
Set type: gene sets mined from supplementary tables of open-access papers
Resource: https://rummagene.com/

Genes (28):
- AP2A2 (adaptor related protein complex 2 subunit alpha 2)
- CDC27 (cell division cycle 27)
- CDKN2AIP (CDKN2A interacting protein)
- CWH43 (cell wall biogenesis 43 C-terminal homolog)
- EAPP (E2F associated phosphoprotein)
- EPB41L2 (erythrocyte membrane protein band 4.1 like 2)
- FADD (Fas associated via death domain)
- FOXP2 (forkhead box P2)
- GALM (galactose mutarotase)
- GRAP (GRB2 related adaptor protein)
- GRAPL (GRB2 related adaptor protein like)
- HACE1 (HECT domain and ankyrin repeat containing E3 ubiquitin protein ligase 1)
- HIVEP2 (HIVEP zinc finger 2)
- INSYN2A (inhibitory synaptic factor 2A)
- KREMEN1 (kringle containing transmembrane protein 1)
- MOXD1 (monooxygenase DBH like 1)
- NRXN1 (neurexin 1)
- POLR2M (RNA polymerase II subunit M)
- RASGEF1B (RasGEF domain family member 1B)
- SBNO2 (strawberry notch homolog 2)
- SOX6 (SRY-box transcription factor 6)
- ST3GAL4 (ST3 beta-galactoside alpha-2,3-sialyltransferase 4)
- STAP2 (signal transducing adaptor family member 2)
- SYBU (syntabulin)
- THOC2 (THO complex subunit 2)
- TMEM178A (transmembrane protein 178A)
- UBR3 (ubiquitin protein ligase E3 component n-recognin 3)
- WDR45B (WD repeat domain 45B)
